Disease: immunodeficiency 61
Species: Xenopus tropicalis
Database: Alliance of Genome Resources disease annotations
Description: A B cell deficiency characterized by onset in early childhood of recurrent infections due to an intrinsic defect in the ability of B cells to produce antibodies that has material basis in hemizygous mutation in the SH3KBP1 gene on chromosome Xp22.12.
Identifier: DOID:0111999
Synonyms: AGMX2; IMD61; SH3KBP1-RELATED CONDITION; XLA2; X-linked agammaglobulinemia type 2
Parent terms: is a autosomal recessive disease; is a X-linked agammaglobulinemia; is a B cell deficiency
Evidence codes: IEA electronic annotation

Associated genes (1):
- sh3kbp1 (SH3-domain kinase binding protein 1): implicated via orthology, IEA based on SH3KBP1 (Hsa)
